Disease: neuroendocrine carcinoma
Species: Danio rerio
Database: Alliance of Genome Resources disease annotations
Description: A carcinoma that derives from neuroendocrine cells.
Identifier: DOID:1800
Synonyms: neuroendocrine carcinomas
Parent terms: is a neuroendocrine tumor; is a carcinoma
Child terms with annotated genes: Merkel cell carcinoma (3); lung small cell carcinoma (63); Medullary Carcinomas (3)
Evidence codes: IEA electronic annotation

Associated genes (1):
- eno2 (enolase 2): marker via orthology, IEA based on ENO2 (Hsa)

Further genes annotated to more specific terms (69):
- acvr1ba (activin A receptor type 1Ba)
- acvr1bb (activin A receptor type 1Bb)
- apoa1a (apolipoprotein A1a)
- apoa1b (apolipoprotein A1b)
- atm (ATM serine/threonine kinase)
- atrx (ATRX chromatin remodeler)
- axin2 (axin 2 (conductin, axil))
- bcl2a (BCL2 apoptosis regulator a)
- bcl2b (BCL2 apoptosis regulator b)
- ccnd1 (cyclin D1)
- cd68 (CD68 molecule)
- cdkn1ba (cyclin dependent kinase inhibitor 1Ba)
- cdkn1bb (cyclin dependent kinase inhibitor 1Bb)
- chrna3 (cholinergic receptor, nicotinic, alpha 3)
- chrna5 (cholinergic receptor, nicotinic, alpha 5)
- chrna9a (cholinergic receptor, nicotinic, alpha 9a)
- chrnb4 (cholinergic receptor nicotinic beta 4 subunit)
- chrnb5a (cholinergic receptor, nicotinic, beta 5a)
- csf1ra (colony stimulating factor 1 receptor, a)
- csf1rb (colony stimulating factor 1 receptor, b)
- cyp24a1 (cytochrome P450 family 24 subfamily A member 1)
- dnmt3ba (DNA methyltransferase 3 beta, duplicate a)
- dnmt3bb.1 (DNA methyltransferase 3 beta, tandem duplicate b.1)
- dnmt3bb.2 (DNA methyltransferase 3 beta, tandem duplicate b.2)
- dnmt3bb.3 (DNA methyltransferase beta, tandem duplicate b.3)
- e2f1 (E2F transcription factor 1)
- eef2a.1 (eukaryotic translation elongation factor 2a, tandem duplicate 1)
- eef2a.2 (eukaryotic translation elongation factor 2a, tandem duplicate 2)
- eef2b (eukaryotic translation elongation factor 2b)
- eef2l2 (eukaryotic translation elongation factor 2, like 2)
- fat1a (FAT atypical cadherin 1a)
- fat1b (FAT atypical cadherin 1b)
- fgfr3 (fibroblast growth factor receptor 3)
- foxa1 (forkhead box A1)
- grp (gastrin-releasing peptide)
- hbba2 (hemoglobin, beta adult 2)
- hsp70.1 (heat shock cognate 70-kd protein, tandem duplicate 1)
- hsp70.3 (heat shock cognate 70-kd protein, tandem duplicate 3)
- hsp70l (heat shock cognate 70-kd protein, like)
- hspa1b (heat shock protein family A (Hsp70) member 1B)
- itgb1a (integrin subunit beta 1a)
- itgb1b (integrin subunit beta 1b)
- kdm6a (lysine demethylase 6A)
- kdm6al (lysine (K)-specific demethylase 6A, like)
- kmt2d (lysine methyltransferase 2D)
- lama3 (laminin subunit alpha 3)
- lamb3 (laminin subunit beta 3)
- lamc2 (laminin subunit gamma 2)
- max (myc associated factor X)
- mthfr (methylenetetrahydrofolate reductase (NAD(P)H))
- mtor (mechanistic target of rapamycin kinase)
- pbrm1 (polybromo 1)
- pbrm1l (polybromo 1, like)
- pik3r1 (phosphoinositide-3-kinase, regulatory subunit 1 (alpha))
- prlra (prolactin receptor a)
- prlrb (prolactin receptor b)
- ptk2aa (protein tyrosine kinase 2aa)
- ptk2ab (protein tyrosine kinase 2ab)
- rad52 (RAD52 homolog, DNA repair protein)
- raraa (retinoic acid receptor, alpha a)
- rarab (retinoic acid receptor, alpha b)
- ret (ret proto-oncogene receptor tyrosine kinase)
- rictora (RPTOR independent companion of MTOR, complex 2 a)
- rictorb (RPTOR independent companion of MTOR, complex 2b)
- skp2 (S-phase kinase-associated protein 2, E3 ubiquitin protein ligase)
- spa17 (sperm autoantigenic protein 17)
- tp73 (tumor protein p73)
- trpa1a (transient receptor potential cation channel, subfamily A, member 1a)
- trpa1b (transient receptor potential cation channel, subfamily A, member 1b)
